Structure: hindbrain (part 4 of 6)
Species: Danio rerio
Database: Alliance of Genome Resources curated wild-type expression
Description: The most posterior of the three principal regions of the brain. In mammals and birds the hindbrain is divided into a rostral metencephalon and a caudal myelencephalon. In zebrafish, with the exception of the cerebellum, the ventral remainder of the metencephalon can be separated only arbitrarily from the more caudal myelencephalic portion of the medulla oblongata and thus these are not distinguished here. From Neuroanatomy of the Zebrafish Brain.
Identifier: ZFA:0000029
Synonyms: rhombencephalon
Parent terms: is a anatomical entity; is a multi-tissue structure; part of brain
Child terms with annotated genes: cerebellum (726); fourth ventricle (44); medulla oblongata (344); rhombomere (526); floor plate rhombomere region (15); rhombic lip (20); hindbrain nucleus (203); hindbrain commissure (1); hindbrain interneuron (12); cerebellar plate (16)
Aspect: zebrafish anatomy
Further genes annotated only to more specific terms: 453

Genes expressed here, continued:
- mapk7: (Hatching:Long-pec, RNA in situ) PMID:16774848; (Pharyngula:Prim-5, RNA in situ) PMID:16774848; 1 more
- mapk8b: (Pharyngula:Prim-5, RNA in situ) PMID:16774848; (Hatching:Long-pec, RNA in situ) PMID:16774848
- mapta: (Hatching:Long-pec, RNA in situ) PMID:19584432
- marchf5: (Segmentation:14-19 somites, RNA in situ) PMID:31910335
- marcksl1a: (Pharyngula:Prim-25, RNA in situ); (Pharyngula:Prim-15, RNA in situ)
- mars1: (Hatching:Long-pec, RNA in situ) PMID:34872004; (Pharyngula:Prim-5, RNA in situ) PMID:34872004; 2 more
- masp1: (Hatching:Long-pec, RNA in situ) PMID:28258200
- mast1b: (Pharyngula:Prim-5, RNA in situ)
- mb (myoglobin): (Larval:Day 4, RNA in situ) PMID:19378255
- mbd3b: (Pharyngula:Prim-25, RNA in situ); (Segmentation:14-19 somites, RNA in situ); 1 more
- mbnl2: (Pharyngula:Prim-5, RNA in situ); (Segmentation:14-19 somites, RNA in situ) PMID:21303839
- mbpa: (Larval:Day 4, RT-PCR) PMID:24573296; (Larval:Day 4, RNA in situ) PMID:24573296; 16 more
- mbpb: (Larval:Day 5, RNA in situ) PMID:24040667; (Larval:Day 4, RNA in situ) PMID:29946237
- mc4r: (Adult, RNA in situ) PMID:27156808
- mcama: (Pharyngula:High-pec, RNA in situ); (Hatching:Long-pec, RNA in situ)
- mcm4: (Pharyngula:High-pec, RNA in situ); (Hatching:Long-pec, RNA in situ); 2 more
- mcm5: (Segmentation:20-25 somites, RNA in situ) PMID:16721065; (Hatching:Long-pec, RNA in situ) PMID:16721065
- mcoln1b: (Pharyngula:Prim-25, RNA in situ) PMID:23585356; (Pharyngula:Prim-5, RNA in situ) PMID:23585356
- mctp1a: (Pharyngula:Prim-5, RNA in situ) PMID:32001375
- mctp1b (multiple C2 domains, transmembrane 1b): (Pharyngula:Prim-5, RNA in situ) PMID:32001375
- mctp2a: (Pharyngula:Prim-5, RNA in situ) PMID:32001375
- mctp2b: (Pharyngula:Prim-5, RNA in situ) PMID:32001375
- mdkb: (Pharyngula:Prim-15, RNA in situ); (Pharyngula:Prim-25, RNA in situ); 8 more
- mecom: (Larval:Protruding-mouth, RNA in situ) PMID:18231586; (Larval:Protruding-mouth, RNA in situ) PMID:26436547; 4 more
- med24: (Pharyngula:Prim-5, RNA in situ) PMID:16396911; (Hatching:Long-pec, RNA in situ) PMID:16396911
- mef2aa: (Hatching:Long-pec, RNA in situ) PMID:20652955; (Hatching:Long-pec, RNA in situ); 2 more
- mef2ca: (Larval:Protruding-mouth, RNA in situ) PMID:20652955; (Pharyngula:Prim-5, RNA in situ) PMID:20652955; 1 more
- mef2cb: (Larval:Protruding-mouth, RNA in situ) PMID:20652955; (Hatching:Long-pec, RNA in situ) PMID:20652955
- mef2d: (Larval:Protruding-mouth, RNA in situ) PMID:20652955; (Pharyngula:Prim-5, RNA in situ) PMID:20652955
- meis1a (Meis homeobox 1 a): (Pharyngula:Prim-5, RNA in situ); (Segmentation:20-25 somites, RNA in situ); 3 more
- meis1b: (Pharyngula:High-pec, RNA in situ); (Hatching:Long-pec, RNA in situ) PMID:20809932; 18 more
- meis2a: (Pharyngula:Prim-15, RNA in situ); (Segmentation:14-19 somites, RNA in situ); 10 more
- meis2b: (Segmentation:26+ somites, RNA in situ); (Pharyngula:Prim-5, RNA in situ) PMID:20108322; 5 more
- meis3: (Pharyngula:Prim-5, RNA in situ); (Pharyngula:Prim-5, RNA in situ) PMID:11684652; 5 more
- met: (Hatching:Long-pec, RNA in situ); (Hatching:Long-pec, RNA in situ) PMID:19035351; 4 more
- metrnla (meteorin like, glial cell differentiation regulator a): (Pharyngula:Prim-5, RNA in situ); (Pharyngula:Prim-15, RNA in situ); 3 more
- mfge8a: (Larval:Protruding-mouth, RNA in situ) PMID:36785975; (Larval:Day 5, RNA in situ) PMID:36785975; 2 more
- mfn2: (Pharyngula:Prim-5, RNA in situ) PMID:20951042
- mgll (monoglyceride lipase): (Pharyngula:Prim-5, RNA in situ) PMID:27623930; (Pharyngula:High-pec, RNA in situ); 1 more
- mib1: (Pharyngula:High-pec, RNA in situ) PMID:17331493
- mibp: (Hatching:Long-pec, RNA in situ); (Pharyngula:High-pec, RNA in situ)
- mid1ip1b: (Larval:Day 4, RNA in situ) PMID:20549738
- mid1ip1l: (Larval:Day 5, RNA in situ); (Hatching:Long-pec, RNA in situ); 2 more
- midn: (Segmentation:20-25 somites, RNA in situ); (Pharyngula:Prim-5, RNA in situ); 4 more
- mir10b-1: (Larval:Protruding-mouth, RNA in situ) PMID:18167555
- mir10c (microRNA 10c): (Larval:Protruding-mouth, RNA in situ) PMID:18167555; (Pharyngula:Prim-5, RNA in situ) PMID:18167555
- mir133b: (Hatching:Long-pec, RNA in situ) PMID:23285158
- mir217-1: (Larval:Days 7-13, RNA in situ) PMID:15919954
- mir34a: (Larval:Day 5, RNA in situ) PMID:17711588; (Adult, RNA in situ) PMID:17711588
- mir9-2: (Hatching:Long-pec, RNA in situ) PMID:22595676
- mir9-5: (Larval:Protruding-mouth, RNA in situ) PMID:29518216
- mkrn1: (Pharyngula:Prim-15, RNA in situ); (Pharyngula:Prim-25, RNA in situ)
- mkxb: (Pharyngula:Prim-5, RNA in situ)
- mllt10: (Hatching:Long-pec, RNA in situ) PMID:21103407
- mlnl: (Adult, RT-PCR) PMID:23500008
- mlnr: (Adult, RT-PCR) PMID:23500008
- mmd: (Pharyngula:Prim-5, RNA in situ) PMID:22814753
- mmd2a: (Pharyngula:Prim-5, RNA in situ) PMID:22814753
- mmp15b: (Segmentation:10-13 somites, RNA in situ) PMID:22684036
- mmp23bb (matrix metallopeptidase 23bb): (Segmentation:20-25 somites, RNA in situ); (Pharyngula:Prim-25, RNA in situ); 5 more
- mn1b: (Pharyngula:Prim-25, RNA in situ); (Pharyngula:High-pec, RNA in situ); 6 more
- mnx1: (Hatching:Long-pec, RNA in situ) PMID:21925490
- mpi: (Pharyngula:Prim-15, RNA in situ); (Pharyngula:Prim-25, RNA in situ)
- mpp2b: (Segmentation:26+ somites, RNA in situ); (Segmentation:20-25 somites, RNA in situ); 3 more
- mpped2: (Segmentation:20-25 somites, RNA in situ); (Segmentation:14-19 somites, RNA in situ); 7 more
- mpz: (Larval:Day 6, immunohistochemistry) PMID:21452240; (Larval:Day 5, immunohistochemistry) PMID:21452240; 13 more
- msantd2: (Pharyngula:Prim-5, RNA in situ) PMID:35980103
- msh6: (Hatching:Long-pec, RNA in situ); (Pharyngula:Prim-25, RNA in situ); 2 more
- msi1a: (Pharyngula:Prim-25, RNA in situ); (Pharyngula:Prim-15, RNA in situ)
- msi1b: (Pharyngula:High-pec, RNA in situ); (Hatching:Long-pec, immunohistochemistry) PMID:22429745; 1 more
- msi2a: (Pharyngula:High-pec, RNA in situ); (Hatching:Long-pec, RNA in situ)
- msi2b: (Pharyngula:Prim-5, RNA in situ) PMID:24420905
- msx1a: (Segmentation:14-19 somites, RNA in situ); (Pharyngula:Prim-15, RNA in situ) PMID:25131448; 5 more
- msx1b: (Pharyngula:Prim-5, RNA in situ) PMID:22265871; (Pharyngula:Prim-5, RNA in situ) PMID:7768177
- mtfr2: (Segmentation:26+ somites, RNA in situ); (Segmentation:20-25 somites, RNA in situ); 1 more
- mtor: (Larval:Day 6, RNA in situ) PMID:26637167
- mtr: (Segmentation:14-19 somites, RNA in situ); (Pharyngula:Prim-5, RNA in situ); 2 more
- mxi1: (Pharyngula:Prim-5, RNA in situ); (Segmentation:20-25 somites, RNA in situ); 2 more
- mybl2b: (Pharyngula:Prim-5, RNA in situ) PMID:38850245
- myca: (Segmentation:14-19 somites, RNA in situ)
- mycn: (Pharyngula:Prim-5, RNA in situ) PMID:15661639; (Larval:Day 5, RNA in situ) PMID:34831364; 1 more
- myh14: (Segmentation:20-25 somites, RNA in situ) PMID:23665442; (Segmentation:10-13 somites, RNA in situ) PMID:23665442; 2 more
- myl2a: (Pharyngula:Prim-5, RNA in situ) PMID:29738878
- myl2b: (Pharyngula:Prim-5, RNA in situ) PMID:29738878
- myo10l1: (Pharyngula:Prim-15, RNA in situ) PMID:18078791
- myt1a: (Hatching:Long-pec, RNA in situ) PMID:27358179; (Pharyngula:Prim-25, RNA in situ) PMID:38850245; 1 more
- myt1la: (Larval:Day 4, RNA in situ) PMID:25232846; (Larval:Protruding-mouth, RNA in situ) PMID:25232846; 1 more
- myt1lb: (Hatching:Long-pec, RNA in situ) PMID:25232846; (Pharyngula:Prim-5, RNA in situ) PMID:25232846; 2 more
- naa10: (Pharyngula:Prim-5, RNA in situ) PMID:26251455
- naa80: (Pharyngula:Prim-5, RNA in situ) PMID:39384430
- nanos1: (Segmentation:20-25 somites, RNA in situ)
- nap1l1: (Segmentation:20-25 somites, RNA in situ); (Segmentation:14-19 somites, RNA in situ); 2 more
- nars1: (Larval:Protruding-mouth, RNA in situ) PMID:34872004; (Larval:Day 4, RNA in situ) PMID:34872004; 2 more
- nav2b: (Pharyngula:Prim-25, RNA in situ); (Segmentation:14-19 somites, RNA in situ); 1 more
- nav3 (neuron navigator 3): (Pharyngula:Prim-25, RNA in situ); (Pharyngula:Prim-15, RNA in situ); 1 more
- nbeaa: (Segmentation:20-25 somites, RNA in situ); (Segmentation:14-19 somites, RNA in situ); 2 more
- ncam1a: (Segmentation:20-25 somites, RNA in situ) PMID:11461158; (Pharyngula:Prim-15, RNA in situ) PMID:11461158; 1 more
- ncam1b: (Pharyngula:Prim-5, RNA in situ); (Pharyngula:Prim-15, RNA in situ); 6 more
- ncoa3: (Segmentation:20-25 somites, RNA in situ); (Segmentation:26+ somites, RNA in situ); 1 more
- ncor2: (Segmentation:14-19 somites, RNA in situ); (Segmentation:20-25 somites, RNA in situ); 2 more
- ncs1a: (Larval:Day 4, RNA in situ) PMID:15898063; (Pharyngula:Prim-25, RNA in situ) PMID:15898063; 1 more
- ncs1b: (Larval:Day 5, RNA in situ) PMID:15898063
- ndrg3b: (Pharyngula:Prim-15, RNA in situ); (Hatching:Long-pec, RNA in situ); 2 more
- ndst1b: (Hatching:Long-pec, RNA in situ) PMID:25767878; (Pharyngula:Prim-25, RNA in situ) PMID:25767878
- ndst3: (Pharyngula:Prim-5, RNA in situ) PMID:25767878; (Segmentation:14-19 somites, RNA in situ) PMID:25767878
- necab1: (Larval:Protruding-mouth, RNA in situ) PMID:19035353
- necab2: (Hatching:Long-pec, RNA in situ) PMID:35909444; (Larval:Day 4, RNA in situ) PMID:35909444
- nectin1a (nectin cell adhesion molecule 1a): (Hatching:Long-pec, RNA in situ) PMID:33436952; (Pharyngula:Prim-5, RNA in situ) PMID:33436952
- nectin1b: (Hatching:Long-pec, RNA in situ) PMID:19097185; (Larval:Protruding-mouth, RNA in situ) PMID:19097185; 2 more
- nedd1: (Pharyngula:Prim-5, immunohistochemistry) PMID:20150915
- neff1: (Pharyngula:High-pec, RNA in situ); (Hatching:Long-pec, RNA in situ); 5 more
- neflb: (Hatching:Pec-fin, RNA in situ) PMID:30569449; (Larval:Protruding-mouth, RNA in situ) PMID:30569449; 3 more
- nefma: (Hatching:Long-pec, RNA in situ); (Pharyngula:High-pec, RNA in situ); 6 more
- negr1: (Hatching:Long-pec, RNA in situ) PMID:38540422
- nell2b: (Pharyngula:Prim-5, RNA in situ) PMID:35691514
- neo1a: (Pharyngula:Prim-5, RNA in situ); (Pharyngula:Prim-5, RNA in situ) PMID:15081375; 5 more
- nes: (Hatching:Long-pec, RNA in situ) PMID:25948585; (Larval:Protruding-mouth, RNA in situ) PMID:38235293; 1 more
- neurod1: (Larval:Protruding-mouth, RNA in situ); (Pharyngula:High-pec, RNA in situ) PMID:26001123; 13 more
- neurod4: (Hatching:Pec-fin, RNA in situ) PMID:23667670; (Pharyngula:Prim-5, RNA in situ); 7 more
- neurod6b: (Hatching:Long-pec, RNA in situ); (Pharyngula:High-pec, RNA in situ)
- neurog1: (Pharyngula:Prim-25, RNA in situ) PMID:19553285; (Pharyngula:Prim-25, RNA in situ) PMID:31301200; 41 more
- nfia: (Hatching:Long-pec, RNA in situ); (Pharyngula:Prim-25, RNA in situ)
- nfil3: (Hatching:Long-pec, RNA in situ) PMID:20854132
- nherf1a: (Segmentation:14-19 somites, RNA in situ)
- nhsl1a: (Segmentation:14-19 somites, RNA in situ)
- nipblb: (Pharyngula:Prim-5, RNA in situ) PMID:24136230
- nkx1-2a: (Pharyngula:High-pec, RNA in situ); (Pharyngula:Prim-15, RNA in situ); 2 more
- nkx1-2b: (Segmentation:20-25 somites, RNA in situ); (Pharyngula:High-pec, RNA in situ); 6 more
- nkx2-9: (Pharyngula:Prim-5, RNA in situ) PMID:21115611; (Pharyngula:Prim-5, RNA in situ) PMID:20610488; 1 more
- nkx2.2a: (Hatching:Long-pec, RNA in situ) PMID:16324829; (Hatching:Long-pec, RNA in situ); 24 more
- nkx2.2b: (Segmentation:14-19 somites, RNA in situ) PMID:15582776; (Pharyngula:Prim-5, RNA in situ) PMID:20610488
- nkx3-1: (Segmentation:14-19 somites, RNA in situ) PMID:38683849
- nkx6-1: (Pharyngula:Prim-5, RNA in situ) PMID:24631215; (Pharyngula:Prim-5, RNA in situ) PMID:21115611; 3 more
- nkx6-2: (Pharyngula:Prim-25, RNA in situ) PMID:17307034; (Pharyngula:Prim-5, RNA in situ) PMID:22265871
- nkx6-3: (Pharyngula:Prim-5, RNA in situ) PMID:17376808; (Pharyngula:Prim-25, RNA in situ) PMID:17376808
- nlgn1 (neuroligin 1): (Hatching:Long-pec, RNA in situ) PMID:20034102; (Hatching:Long-pec, RNA in situ) PMID:20063411
- nlgn2a: (Hatching:Long-pec, RNA in situ) PMID:20063411; (Hatching:Long-pec, RNA in situ) PMID:20034102
- nlgn2b: (Hatching:Long-pec, RNA in situ) PMID:20063411; (Larval:Protruding-mouth, RNA in situ) PMID:20034102; 1 more
- nlgn3a: (Larval:Protruding-mouth, RNA in situ) PMID:20034102; (Hatching:Long-pec, RNA in situ) PMID:20034102; 1 more
- nlgn3b: (Hatching:Long-pec, RNA in situ) PMID:20034102; (Hatching:Long-pec, RNA in situ) PMID:20063411
- nlgn4xa: (Larval:Protruding-mouth, RNA in situ) PMID:20034102; (Hatching:Long-pec, RNA in situ) PMID:20063411; 1 more
- nlgn4xb: (Larval:Day 5, RNA in situ) PMID:20034102; (Hatching:Long-pec, RNA in situ) PMID:20063411; 2 more
- nme3 (NME/NM23 nucleoside diphosphate kinase 3): (Pharyngula:Prim-5, RNA in situ) PMID:21394481
- nog1: (Hatching:Long-pec, RNA in situ) PMID:10491267
- nog2: (Hatching:Long-pec, RNA in situ) PMID:10491267; (Pharyngula:Prim-15, RNA in situ) PMID:10491267
- nol4lb: (Pharyngula:Prim-5, RNA in situ) PMID:26934290; (Segmentation:26+ somites, RNA in situ) PMID:26934290; 2 more
- nolc1: (Pharyngula:Prim-5, RNA in situ) PMID:22295061
- nop58: (Segmentation:26+ somites, RNA in situ); (Pharyngula:Prim-5, RNA in situ); 1 more
- notch1a (notch receptor 1a): (Pharyngula:Prim-5, RNA in situ) PMID:21533047; (Pharyngula:Prim-5, RNA in situ) PMID:29276941; 7 more
- notch1b: (Hatching:Long-pec, RNA in situ) PMID:27484901; (Pharyngula:Prim-5, RNA in situ) PMID:29276941; 5 more
- notch3: (Pharyngula:Prim-15, RNA in situ) PMID:19553285; (Pharyngula:Prim-5, RNA in situ) PMID:29276941; 2 more
- nox1: (Hatching:Long-pec, RNA in situ) PMID:26662995; (Pharyngula:Prim-25, RNA in situ) PMID:26662995; 1 more
- nox5: (Pharyngula:Prim-25, RNA in situ) PMID:26662995; (Pharyngula:Prim-5, RNA in situ) PMID:26662995; 1 more
- npb: (Segmentation:26+ somites, RNA in situ); (Hatching:Long-pec, RNA in situ); 5 more
- npepps: (Hatching:Long-pec, RNA in situ); (Pharyngula:High-pec, RNA in situ); 2 more
- npffr1l1: (Adult, RT-PCR) PMID:33485851
- npffr1l2: (Adult, RT-PCR) PMID:33485851
- npffr1l3: (Adult, RT-PCR) PMID:33485851
- nppcl: (Adult, RNA in situ) PMID:27615194
- npr1a (natriuretic peptide receptor 1a): (Pharyngula:Prim-25, RNA in situ) PMID:30018004; (Hatching:Long-pec, RNA in situ) PMID:30018004; 1 more
- nptna: (Segmentation:20-25 somites, RNA in situ); (Segmentation:26+ somites, RNA in situ); 3 more
- nptnb: (Hatching:Long-pec, RNA in situ); (Pharyngula:Prim-5, RNA in situ); 5 more
- nptx1l: (Segmentation:20-25 somites, RNA in situ); (Segmentation:26+ somites, RNA in situ); 3 more
- nptx2a: (Larval:Day 6, RNA in situ) PMID:25466900
- npvf: (Adult, immunohistochemistry) PMID:28430864; (Adult, RT-PCR) PMID:33485851
- npy8br: (Larval:Protruding-mouth, RNA in situ) PMID:15891072; (Hatching:Long-pec, RNA in situ) PMID:15891072; 6 more
- nr1d1: (Hatching:Long-pec, RNA in situ) PMID:17997606; (Hatching:Long-pec, RNA in situ); 1 more
- nr1d2a: (Hatching:Long-pec, RNA in situ) PMID:17997606; (Hatching:Long-pec, RNA in situ) PMID:17496157
- nr1d2b: (Hatching:Long-pec, RNA in situ) PMID:17997606; (Hatching:Long-pec, RNA in situ) PMID:17496157
- nr1d4a: (Hatching:Long-pec, RNA in situ); (Larval:Day 5, RNA in situ); 1 more
- nr1d4b: (Pharyngula:Prim-25, RNA in situ); (Pharyngula:High-pec, RNA in situ); 3 more
- nr2f1a (nuclear receptor subfamily 2, group F, member 1a): (Hatching:Long-pec, RNA in situ); (Hatching:Long-pec, RNA in situ) PMID:22836912; 16 more
- nr2f1b: (Segmentation:10-13 somites, RNA in situ) PMID:38263801; (Segmentation:26+ somites, RNA in situ); 16 more
- nr2f2: (Pharyngula:Prim-15, RNA in situ); (Segmentation:14-19 somites, RNA in situ); 14 more
- nr2f5: (Pharyngula:Prim-15, RNA in situ); (Segmentation:14-19 somites, RNA in situ) PMID:22836912; 5 more
- nr2f6b: (Segmentation:20-25 somites, RNA in situ); (Pharyngula:Prim-15, RNA in situ); 5 more
- nr4a1: (Hatching:Long-pec, RNA in situ); (Pharyngula:High-pec, RNA in situ)
- nr4a2a: (Pharyngula:Prim-5, RNA in situ) PMID:18053265
- nr4a2b: (Pharyngula:Prim-25, RNA in situ) PMID:17997606; (Pharyngula:Prim-25, RNA in situ) PMID:18638558; 15 more
- nr4a3: (Segmentation:26+ somites, RNA in situ); (Pharyngula:Prim-25, RNA in situ); 6 more
- nr5a2: (Pharyngula:High-pec, RNA in situ); (Pharyngula:Prim-15, RNA in situ); 2 more
- nr6a1a (nuclear receptor subfamily 6, group A, member 1a): (Segmentation:14-19 somites, RNA in situ) PMID:41733738
- nr6a1b: (Pharyngula:Prim-15, RNA in situ); (Pharyngula:Prim-25, RNA in situ)
- nrarpb: (Segmentation:14-19 somites, RNA in situ); (Pharyngula:High-pec, RNA in situ); 1 more
- nrg1 (neuregulin 1): (Hatching:Long-pec, RNA in situ) PMID:18996920; (Pharyngula:Prim-15, RNA in situ) PMID:18996920
- nrgna: (Larval:Protruding-mouth, RNA in situ) PMID:25255244
- nrn1a (neuritin 1a): (Pharyngula:Prim-25, RNA in situ); (Segmentation:26+ somites, RNA in situ); 3 more
- nrp2a: (Hatching:Long-pec, RNA in situ) PMID:22761789; (Hatching:Long-pec, RNA in situ) PMID:31167777
- nrp2b: (Segmentation:26+ somites, RNA in situ); (Hatching:Long-pec, RNA in situ) PMID:31167777; 4 more
- nrxn1a: (Pharyngula:Prim-15, RNA in situ) PMID:22516065
- nrxn2a: (Pharyngula:Prim-5, RNA in situ) PMID:24218366; (Hatching:Long-pec, RNA in situ) PMID:24218366
- nsd2: (Pharyngula:Prim-25, RNA in situ); (Pharyngula:Prim-15, RNA in situ)
- nsg2 (neuronal vesicle trafficking associated 2): (Hatching:Long-pec, RNA in situ) PMID:19760447; (Segmentation:14-19 somites, RNA in situ) PMID:19760447
- nsmfb (NMDA receptor synaptonuclear signaling and neuronal migration factor b): (Hatching:Long-pec, RNA in situ) PMID:19097186; (Larval:Protruding-mouth, RNA in situ) PMID:19097186; 2 more
- ntm: (Pharyngula:High-pec, RNA in situ); (Pharyngula:Prim-15, RNA in situ); 5 more
- ntn1a (netrin 1a): (Pharyngula:Prim-5, RNA in situ) PMID:19605629
- ntn1b: (Hatching:Pec-fin, RNA in situ) PMID:15677724; (Pharyngula:Prim-5, RNA in situ) PMID:19605629
- ntn2: (Pharyngula:Prim-25, RNA in situ) PMID:15973704; (Hatching:Long-pec, RNA in situ) PMID:15973704
- ntrk1 (neurotrophic tyrosine kinase, receptor, type 1): (Larval:Day 6, RNA in situ) PMID:7781913
- ntrk2a: (Larval:Day 6, RNA in situ) PMID:7781913; (Hatching:Long-pec, RNA in situ) PMID:29322524; 1 more
- ntrk2b: (Pharyngula:Prim-5, RNA in situ) PMID:29322524
- ntrk3a: (Pharyngula:Prim-5, RNA in situ) PMID:29322524
- ntrk3b: (Pharyngula:Prim-5, RNA in situ) PMID:33391871
- ntsr1 (neurotensin receptor 1 (high affinity)): (Pharyngula:Prim-5, RNA in situ) PMID:25421126; (Hatching:Long-pec, RNA in situ) PMID:25421126
- nudt9: (Segmentation:26+ somites, RNA in situ); (Pharyngula:Prim-25, RNA in situ); 3 more
- numb: (Pharyngula:Prim-5, RNA in situ) PMID:16493689
- nup62l: (Pharyngula:Prim-5, RNA in situ) PMID:25605329
- nusap1: (Hatching:Long-pec, RNA in situ); (Segmentation:10-13 somites, RNA in situ) PMID:21203972; 2 more
- nxn: (Segmentation:20-25 somites, RNA in situ); (Pharyngula:Prim-5, RNA in situ); 5 more
- nxph1: (Larval:Day 5, RNA in situ) PMID:23880144
- odad4: (Hatching:Long-pec, RNA in situ); (Segmentation:26+ somites, RNA in situ); 6 more
- ogg1: (Pharyngula:Prim-5, RNA in situ) PMID:24075420
- olfm1a: (Pharyngula:High-pec, RNA in situ); (Hatching:Long-pec, RNA in situ); 2 more
- olfm1b: (Pharyngula:Prim-15, RNA in situ) PMID:17681890; (Hatching:Long-pec, RNA in situ) PMID:17681890
- olfm2a: (Hatching:Long-pec, RNA in situ) PMID:18037275; (Pharyngula:Prim-25, RNA in situ); 4 more
- olig1 (oligodendrocyte transcription factor 1): (Hatching:Long-pec, RNA in situ) PMID:25284327; (Hatching:Long-pec, RNA in situ) PMID:19253391; 4 more
- olig2: (Larval:Protruding-mouth, RNA in situ) PMID:41097006; (Pharyngula:Prim-5, RNA in situ) PMID:24631215; 14 more
- olig3 (oligodendrocyte transcription factor 3): (Hatching:Long-pec, RNA in situ) PMID:19425111; (Pharyngula:Prim-5, RNA in situ) PMID:19425111
- olig4 (oligodendrocyte transcription factor 4): (Pharyngula:Prim-25, RNA in situ) PMID:19425111; (Larval:Protruding-mouth, RNA in situ) PMID:19425111; 2 more
- onecut1: (Segmentation:20-25 somites, RNA in situ); (Pharyngula:Prim-25, RNA in situ); 8 more
- onecutl: (Hatching:Long-pec, RNA in situ); (Segmentation:14-19 somites, RNA in situ); 6 more
- opcml: (Pharyngula:High-pec, RNA in situ); (Pharyngula:Prim-15, RNA in situ); 3 more
- opn4.1: (Larval:Day 5, RNA in situ) PMID:21966429
- oprd1a: (Hatching:Long-pec, RNA in situ) PMID:23226419; (Hatching:Long-pec, RNA in situ) PMID:29301275; 6 more
- oprd1b: (Pharyngula:Prim-5, RNA in situ) PMID:23226419; (Pharyngula:Prim-5, RNA in situ) PMID:18082336; 4 more
- oprl1: (Pharyngula:Prim-5, RNA in situ) PMID:19460625; (Hatching:Long-pec, RNA in situ) PMID:19460625
- oprm1: (Pharyngula:Prim-5, RNA in situ) PMID:18082336; (Pharyngula:Prim-5, RNA in situ) PMID:23226419; 2 more
- or109-6 (odorant receptor, family 42, subfamily A, member 3): (Larval:Days 7-13, RNA in situ) PMID:36944644
- or30bt1: (Adult, RNA in situ) PMID:36944644; (Larval:Days 7-13, RNA in situ) PMID:36944644
- or30bu1: (Larval:Days 7-13, RNA in situ) PMID:36944644
- or30bv1: (Larval:Days 7-13, RNA in situ) PMID:36944644
- or30by3: (Larval:Days 7-13, RNA in situ) PMID:36944644
- or90b2: (Larval:Days 7-13, RNA in situ) PMID:36944644
- or90j1: (Larval:Days 7-13, RNA in situ) PMID:36944644
- or93a2: (Larval:Days 7-13, RNA in situ) PMID:36944644
- or93a7: (Larval:Days 7-13, RNA in situ) PMID:36944644
- otofa: (Hatching:Long-pec, RNA in situ); (Pharyngula:Prim-15, RNA in situ); 2 more
- otpa: (Larval:Protruding-mouth, RNA in situ) PMID:24073233; (Larval:Protruding-mouth, RNA in situ) PMID:17481897; 7 more
- otpb: (Segmentation:20-25 somites, RNA in situ); (Pharyngula:High-pec, RNA in situ); 18 more
- otx1: (Pharyngula:Prim-25, RNA in situ); (Pharyngula:Prim-15, RNA in situ)
- pabpc1b: (Pharyngula:Prim-15, RNA in situ); (Pharyngula:Prim-25, RNA in situ)
- pacsin1b: (Pharyngula:Prim-5, RNA in situ) PMID:23203810; (Hatching:Long-pec, RNA in situ) PMID:23203810
- pafah1b1a: (Larval:Day 5, RNA in situ) PMID:19822223; (Pharyngula:Prim-5, RNA in situ) PMID:19822223; 2 more
- pafah1b1b (platelet-activating factor acetylhydrolase 1b, regulatory subunit 1b): (Larval:Day 5, RNA in situ) PMID:19822223; (Pharyngula:Prim-5, RNA in situ) PMID:19822223; 2 more
- pak1: (Pharyngula:Prim-5, RNA in situ) PMID:17573532; (Pharyngula:Prim-5, RNA in situ); 4 more
- palm1a: (Pharyngula:Prim-15, RNA in situ); (Segmentation:20-25 somites, RNA in situ); 3 more
- pals1a: (Pharyngula:Prim-5, immunohistochemistry) PMID:19051268
- pank2: (Hatching:Long-pec, RNA in situ) PMID:26476142; (Pharyngula:Prim-5, RNA in situ) PMID:26476142
- pappa2: (Hatching:Long-pec, RNA in situ) PMID:25236600; (Pharyngula:Prim-5, RNA in situ) PMID:25236600
- pappab: (Segmentation:14-19 somites, RNA in situ) PMID:23430244; (Pharyngula:Prim-5, RNA in situ) PMID:23430244
- paqr5a: (Hatching:Long-pec, RNA in situ); (Pharyngula:High-pec, RNA in situ)
- pard6gb: (Pharyngula:Prim-5, RNA in situ); (Segmentation:26+ somites, RNA in situ); 1 more
- parp2: (Hatching:Long-pec, RNA in situ); (Pharyngula:High-pec, RNA in situ)
- pax2a: (Pharyngula:Prim-5, RNA in situ) PMID:21610027; (Hatching:Long-pec, RNA in situ); 41 more
- pax2b: (Segmentation:20-25 somites, RNA in situ) PMID:9671580
- pax3a: (Pharyngula:High-pec, RNA in situ); (Pharyngula:Prim-5, RNA in situ) PMID:24462977; 5 more
- pax5: (Pharyngula:Prim-25, RNA in situ); (Pharyngula:Prim-5, RNA in situ) PMID:20043901; 5 more
- pax6a: (Segmentation:26+ somites, RNA in situ); (Segmentation:26+ somites, RNA in situ) PMID:23671706; 47 more
- pax6b: (Hatching:Long-pec, RNA in situ) PMID:20181601; (Segmentation:20-25 somites, RNA in situ); 9 more
- pax7a: (Pharyngula:Prim-5, RNA in situ) PMID:21115611; (Pharyngula:Prim-5, RNA in situ) PMID:22265871; 1 more
- pax8: (Pharyngula:Prim-15, RNA in situ) PMID:24877564; (Hatching:Long-pec, RNA in situ) PMID:24877564
- pbx1a: (Pharyngula:Prim-5, RNA in situ) PMID:20108353; (Larval:Protruding-mouth, RNA in situ) PMID:20108353; 2 more
- pbx3a: (Pharyngula:Prim-5, RNA in situ)
- pbxip1b (pre-B-cell leukemia homeobox interacting protein 1b): (Segmentation:14-19 somites, RNA in situ); (Pharyngula:Prim-5, RNA in situ); 2 more
- pcbp2: (Pharyngula:Prim-5, RNA in situ) PMID:32007595
- pcbp3 (poly(rC) binding protein 3): (Pharyngula:Prim-5, RNA in situ) PMID:32007595
- pcbp4: (Pharyngula:Prim-5, RNA in situ) PMID:32007595
- pcdh10b: (Pharyngula:Prim-25, RNA in situ); (Pharyngula:High-pec, RNA in situ); 2 more
- pcdh17: (Pharyngula:Prim-15, RNA in situ) PMID:19616130; (Pharyngula:Prim-5, RNA in situ) PMID:19616130; 3 more
- pcdh18a: (Segmentation:5-9 somites, RNA in situ) PMID:18468594; (Hatching:Long-pec, RNA in situ) PMID:18468594; 4 more
- pcdh18b: (Pharyngula:High-pec, RNA in situ) PMID:18415941; (Pharyngula:Prim-25, RNA in situ) PMID:18415941; 4 more
- pcdh19: (Hatching:Long-pec, RNA in situ) PMID:19757381; (Hatching:Long-pec, RNA in situ) PMID:19615992; 8 more
- pcdh1a: (Larval:Protruding-mouth, RNA in situ) PMID:22001682; (Pharyngula:Prim-25, RNA in situ) PMID:22001682
- pcdh1b: (Larval:Protruding-mouth, RNA in situ) PMID:22001682; (Pharyngula:Prim-25, RNA in situ) PMID:22001682
- pcdh7a: (Larval:Protruding-mouth, RNA in situ) PMID:22001682; (Pharyngula:Prim-25, RNA in situ) PMID:22001682
- pcdh7b: (Hatching:Long-pec, RNA in situ); (Pharyngula:Prim-25, RNA in situ) PMID:22001682; 2 more
- pcdh9: (Pharyngula:Prim-5, RNA in situ) PMID:19616130; (Pharyngula:Prim-15, RNA in situ) PMID:19616130; 4 more
- pclob: (Adult, RNA in situ) PMID:23173084
- pcna: (Larval:Protruding-mouth, immunohistochemistry) PMID:22595676; (Hatching:Long-pec, RNA in situ) PMID:21620798
- pcp4a: (Pharyngula:Prim-15, RNA in situ) PMID:16506201; (Larval:Day 5, RNA in situ) PMID:16506201; 5 more
- pcsk1nl: (Pharyngula:Prim-5, RNA in situ) PMID:19166982; (Larval:Protruding-mouth, RNA in situ) PMID:18948394; 4 more
- pcsk9: (Adult, RNA in situ) PMID:39551948
- pdcd4b: (Pharyngula:Prim-25, RNA in situ); (Pharyngula:Prim-15, RNA in situ)
- pdgfbb (platelet derived growth factor subunit Bb): (Segmentation:14-19 somites, RNA in situ)
- pdia8: (Segmentation:20-25 somites, RNA in situ); (Pharyngula:Prim-5, RNA in situ); 1 more
- pdlim1: (Pharyngula:Prim-15, RNA in situ) PMID:17045553; (Hatching:Long-pec, RNA in situ) PMID:17045553
- pdlim4: (Larval:Day 4, RNA in situ) PMID:17045553
- pdlim5a: (Pharyngula:Prim-15, RNA in situ) PMID:17937393; (Pharyngula:Prim-5, RNA in situ) PMID:17937393; 2 more
- pdlim7: (Hatching:Long-pec, RNA in situ) PMID:17937393; (Larval:Day 4, RNA in situ) PMID:17937393; 2 more
- pdzd4: (Pharyngula:Prim-15, RNA in situ); (Pharyngula:Prim-25, RNA in situ)
- pdzrn3b (PDZ domain containing RING finger 3b): (Segmentation:14-19 somites, RNA in situ) PMID:22252497; (Segmentation:10-13 somites, RNA in situ) PMID:22252497; 1 more
- pdzrn4 (PDZ domain containing ring finger 4): (Segmentation:20-25 somites, RNA in situ); (Pharyngula:Prim-25, RNA in situ); 3 more
- peli1b: (Segmentation:14-19 somites, RNA in situ) PMID:30716445; (Pharyngula:Prim-25, RNA in situ) PMID:30716445; 2 more
- penka: (Hatching:Long-pec, RNA in situ); (Pharyngula:High-pec, RNA in situ)
- penkb: (Pharyngula:High-pec, RNA in situ); (Larval:Day 4, RNA in situ) PMID:18985751; 1 more
- perp: (Pharyngula:Prim-5, RNA in situ) PMID:15529176
- pfkfb4b: (Segmentation:20-25 somites, RNA in situ); (Segmentation:26+ somites, RNA in situ); 4 more
- pgk1: (Segmentation:14-19 somites, RNA in situ) PMID:32338604; (Segmentation:20-25 somites, RNA in situ) PMID:32338604
- phc2a: (Pharyngula:High-pec, RNA in situ); (Pharyngula:Prim-25, RNA in situ); 2 more
- phf21ab: (Pharyngula:Prim-5, RNA in situ) PMID:22770980; (Hatching:Long-pec, RNA in situ) PMID:22770980
- phlda3: (Segmentation:20-25 somites, RNA in situ) PMID:19442542
- phox2a: (Pharyngula:Prim-5, RNA in situ) PMID:10595509; (Pharyngula:Prim-25, RNA in situ) PMID:12091300; 3 more
- phox2bb: (Segmentation:20-25 somites, RNA in situ) PMID:10595509; (Pharyngula:Prim-5, RNA in situ) PMID:18071029; 15 more
- pigh: (Segmentation:26+ somites, RNA in situ); (Pharyngula:Prim-5, RNA in situ); 5 more
- pik3c2a: (Pharyngula:Prim-15, RNA in situ); (Pharyngula:Prim-25, RNA in situ)
- pik3r3b: (Pharyngula:Prim-25, RNA in situ); (Pharyngula:Prim-15, RNA in situ); 3 more
- pin1 (peptidylprolyl cis/trans isomerase, NIMA-interacting 1): (Adult, immunohistochemistry) PMID:28426725
- pink1: (Adult, RT-PCR) PMID:20600915
- pitpnc1a: (Adult, RNA in situ) PMID:30089250; (Hatching:Long-pec, RNA in situ) PMID:30089250
- pkd1b (polycystic kidney disease 1b): (Pharyngula:Prim-5, RNA in situ) PMID:28271061
- pkma: (Segmentation:20-25 somites, RNA in situ); (Pharyngula:High-pec, RNA in situ); 5 more
- pla1a: (Hatching:Long-pec, RNA in situ); (Pharyngula:High-pec, RNA in situ)
- pla2g4aa (phospholipase A2, group IVAa (cytosolic, calcium-dependent)): (Pharyngula:Prim-5, RNA in situ) PMID:26644349
- pla2g6: (Hatching:Long-pec, RNA in situ) PMID:42196263
- plcb3: (Hatching:Long-pec, RNA in situ); (Pharyngula:High-pec, RNA in situ)
- plce1: (Segmentation:14-19 somites, RNA in situ) PMID:19332147; (Hatching:Long-pec, RNA in situ) PMID:19332147
- plcl1: (Larval:Day 4, RNA in situ) PMID:20549738
- plcxd3: (Segmentation:26+ somites, RNA in situ); (Hatching:Long-pec, RNA in situ); 7 more
- plekhg4: (Pharyngula:Prim-15, RNA in situ); (Pharyngula:Prim-25, RNA in situ); 3 more
- plekhh1: (Segmentation:14-19 somites, RNA in situ) PMID:17065323; (Pharyngula:Prim-15, RNA in situ); 6 more
- plk1: (Segmentation:26+ somites, RNA in situ); (Pharyngula:Prim-25, RNA in situ); 4 more
- plp1a: (Segmentation:14-19 somites, RNA in situ) PMID:16289898; (Larval:Protruding-mouth, RNA in situ) PMID:24631215; 11 more
- plp1b: (Larval:Day 5, RNA in situ) PMID:18996920; (Larval:Day 5, RNA in situ) PMID:35713703; 2 more
- plpp7a: (Hatching:Long-pec, RNA in situ); (Pharyngula:Prim-25, RNA in situ); 2 more
